GO term: alpha-1,4-glucan glucosyltransferase (UDP-glucose donor) activity
Species: Xenopus laevis
Database: Gene Ontology annotations
Description: Catalysis of the reaction: [(1->4)-alpha-D-glucosyl](n) + UDP-alpha-D-glucose = [(1->4)-alpha-D-glucosyl](n+1) + H+ + UDP.
Identifier: GO:0004373
Synonyms: glycogen (starch) synthetase activity; glyucogen (starch) synthase activity
Parent terms: is a alpha-1,4-glucan glucosyltransferase (NDP-glucose donor) activity; is a UDP-glucosyltransferase activity
Aspect: molecular function
Evidence codes: IEA electronic annotation

Genes annotated directly (1):
- gys1.L (glycogen synthase 1 L homeolog): enables, IEA
